Chilblain lupus
Danio rerio, Alliance of Genome Resources disease annotations

A cutaneous form of systemic lupus erythermatosus that is characterized by painful nodular skin lesions precipitated by variation in temperatures, has material basis in autosomal dominant inheritance of mutation in the TREX1 gene.

Identifier: DOID:0060386
Synonyms: Chilblain lupus erythematosus
Parent terms: is a cutaneous lupus erythematosus
Evidence codes: IEA electronic annotation

Associated genes (1):
- samhd1a (SAM domain and HD domain 1a): implicated via orthology, IEA based on SAMHD1 (Hsa)
